# protein modification process

Organism: Homo sapiens
Source: Gene Ontology annotations
Aspect: biological process
Further genes annotated only to more specific terms: 1343
Evidence codes: IDA direct assay; IMP mutant phenotype; ISS sequence or structural similarity; NAS non-traceable author statement; TAS traceable author statement

The covalent alteration of one or more amino acids occurring in proteins, peptides and nascent polypeptides (co-translational, post-translational modifications). Includes the modification of charged tRNAs that are destined to occur in a protein (pre-translation modification).

Genes annotated directly (63):
- DUSP12 (dual specificity phosphatase 12): involved in, TAS PMID:10446167
- STK38 (serine/threonine kinase 38): involved in, IDA PMID:7761441
- ADPRH (ADP-ribosylarginine hydrolase): involved in, IMP PMID:8349667
- ABL2 (ABL proto-oncogene 2, non-receptor tyrosine kinase): involved in, TAS PMID:2198571
- PARP4 (poly(ADP-ribose) polymerase family member 4): involved in, TAS PMID:10100603; IDA PMID:10477748
- SEPHS1 (selenophosphate synthetase 1): involved in, TAS PMID:7665581
- PHKA2 (phosphorylase kinase regulatory subunit alpha 2): involved in, TAS PMID:7549948
- LOXL2 (lysyl oxidase like 2): involved in, IDA PMID:23319596
- LOX (lysyl oxidase): involved in, TAS PMID:1685472
- CSNK1G3 (casein kinase 1 gamma 3): involved in, TAS PMID:9925945
- ST8SIA2 (ST8 alpha-N-acetyl-neuraminide alpha-2,8-sialyltransferase 2): involved in, TAS PMID:7559389
- PLAT (plasminogen activator, tissue type): involved in, TAS PMID:3087818
- FBXL2 (F-box and leucine rich repeat protein 2): involved in, TAS PMID:10531035
- CDKL3 (cyclin dependent kinase like 3): involved in, TAS PMID:10463609
- ARAF (A-Raf proto-oncogene, serine/threonine kinase): involved in, TAS PMID:3029685
- CDC34 (cell division cycle 34, ubiquitin conjugating enzyme): involved in, NAS PMID:8248134
- NTAQ1 (N-terminal glutamine amidase 1): involved in, ISS
- MANBA (mannosidase beta): involved in, NAS PMID:9384606
- RPN2 (ribophorin II): involved in, TAS PMID:10660554
- AKT2 (AKT serine/threonine kinase 2): involved in, TAS PMID:1409633
- QPCT (glutaminyl-peptide cyclotransferase): involved in, TAS PMID:7999256
- PARP1 (poly(ADP-ribose) polymerase 1): acts upstream of or within, IMP PMID:25378300
- ST3GAL1 (ST3 beta-galactoside alpha-2,3-sialyltransferase 1): involved in, TAS PMID:10504389
- TGM1 (transglutaminase 1): involved in, NAS PMID:1979171
- ST8SIA4 (ST8 alpha-N-acetyl-neuraminide alpha-2,8-sialyltransferase 4): involved in, TAS PMID:7854457
- UBE2M (ubiquitin conjugating enzyme E2 M): involved in, IMP PMID:15694336; TAS PMID:9694792
- UBE2S (ubiquitin conjugating enzyme E2 S): involved in, TAS PMID:1379239
- TGM5 (transglutaminase 5): involved in, TAS PMID:9452468
- LCMT1 (leucine carboxyl methyltransferase 1): involved in, TAS PMID:10600115
- FBXO2 (F-box protein 2): involved in, TAS PMID:10531035
- MCRS1 (microspherule protein 1): involved in, TAS PMID:9765390
- NAGPA (N-acetylglucosamine-1-phosphodiester alpha-N-acetylglucosaminidase): involved in, TAS PMID:10551838
- CPE (carboxypeptidase E): involved in, NAS PMID:2334405
- BAP1 (BRCA1 associated deubiquitinase 1): involved in, NAS PMID:9528852
- PADI4 (peptidyl arginine deiminase 4): involved in, TAS PMID:10488123
- USP25 (ubiquitin specific peptidase 25): involved in, TAS PMID:10644437
- PPP4R2 (protein phosphatase 4 regulatory subunit 2): involved in, TAS PMID:10769191
- GGCX (gamma-glutamyl carboxylase): involved in, TAS PMID:1749935
- PHEX (phosphate regulating endopeptidase X-linked): involved in, TAS PMID:7550339
- NEDD8 (NEDD8 ubiquitin like modifier): involved in, TAS PMID:9694792
- LIPT1 (lipoyltransferase 1): involved in, TAS PMID:10103005
- UBA52 (ubiquitin A-52 residue ribosomal protein fusion product 1): involved in, TAS PMID:2581967
- UBE2D3 (ubiquitin conjugating enzyme E2 D3): involved in, TAS PMID:8090726
- SLC35A1 (solute carrier family 35 member A1): involved in, TAS PMID:9644260
- UBL4A (ubiquitin like 4A): involved in, TAS PMID:2829204
- FBXO22 (F-box protein 22): involved in, TAS PMID:10531035
- UBE2L3 (ubiquitin conjugating enzyme E2 L3): involved in, TAS PMID:8576257
- YES1 (YES proto-oncogene 1, Src family tyrosine kinase): involved in, TAS PMID:2436037
- B4GALT7 (beta-1,4-galactosyltransferase 7): involved in, TAS PMID:10473568
- PRKDC (protein kinase, DNA-activated, catalytic subunit): involved in, TAS PMID:7671312
- CHRM3 (cholinergic receptor muscarinic 3): involved in, TAS PMID:10051746
- FBXW2 (F-box and WD repeat domain containing 2): involved in, TAS PMID:10531035
- RABGGTA (Rab geranylgeranyltransferase subunit alpha): involved in, TAS PMID:2018975; TAS PMID:8380507
- MMP15 (matrix metallopeptidase 15): involved in, TAS PMID:7559440
- UBE2I (ubiquitin conjugating enzyme E2 I): involved in, TAS PMID:8798754
- SERP1 (stress associated endoplasmic reticulum protein 1): involved in, TAS PMID:10601334
- TGM3 (transglutaminase 3): involved in, NAS PMID:8099584
- USP6 (ubiquitin specific peptidase 6): involved in, NAS PMID:9827704
- ABL1 (ABL proto-oncogene 1, non-receptor tyrosine kinase): involved in, NAS PMID:8242749
- RABGGTB (Rab geranylgeranyltransferase subunit beta): involved in, NAS PMID:8380507
- UBA3 (ubiquitin like modifier activating enzyme 3): involved in, TAS PMID:9694792
- UBE2L6 (ubiquitin conjugating enzyme E2 L6): involved in, TAS PMID:9153201
- UBE2D2 (ubiquitin conjugating enzyme E2 D2): involved in, TAS PMID:8090726

Identifier: GO:0036211
Synonyms: cellular protein modification process; process resulting in protein modification; protein modification
Parent terms: is a protein metabolic process; is a macromolecule modification
Child terms with annotated genes: protein phosphorylation (301); protein dephosphorylation (84); protein sulfation (3); protein lipidation (32); protein deglycosylation (17); protein alkylation (25); protein dealkylation (1); protein arginylation (2); protein nitrosylation (4); protein histidyl modification to diphthamide (8); protein hydroxylation (14); peptide cross-linking (11); protein oxidation (6); protein nucleotidylation (2); peptidyl-arginine modification (3); peptidyl-glutamic acid modification (18); peptidyl-glycine modification (3); peptidyl-lysine modification (103); peptidyl-methionine modification (4); peptidyl-proline modification (7); protein carboxylation (3); protein deamination (1); protein-FAD linkage (1); protein prenylation (10); protein-pyridoxal-5-phosphate linkage (1); actin modification (2); N-terminal protein amino acid modification (11); protein deacylation (18); protein deglycation (2); protein acylation (52); post-translational protein modification (819); protein sulfhydration (1); protein denucleotidylation (1); protein delipidation (5); protein de-ADP-ribosylation (6); protein sialylation (2)
